Organism: Homo sapiens
Source: DSigDB
Evidence: ChEMBL activity

Targets (18):
- HDAC1 (histone deacetylase 1)
- HDAC11 (histone deacetylase 11)
- HDAC3 (histone deacetylase 3)
- HDAC5 (histone deacetylase 5)
- CYP2D6 (cytochrome P450 family 2 subfamily D member 6 (gene/pseudogene))
- ALDH5A1 (aldehyde dehydrogenase 5 family member A1)
- HDAC4 (histone deacetylase 4)
- HDAC10 (histone deacetylase 10)
- HDAC6 (histone deacetylase 6)
- HDAC7 (histone deacetylase 7)
- CYP1A2 (cytochrome P450 family 1 subfamily A member 2)
- CYP2C9 (cytochrome P450 family 2 subfamily C member 9)
- CYP2C19 (cytochrome P450 family 2 subfamily C member 19)
- HDAC8 (histone deacetylase 8)
- ABAT (4-aminobutyrate aminotransferase)
- CYP3A4 (cytochrome P450 family 3 subfamily A member 4)
- HDAC9 (histone deacetylase 9)
- HDAC2 (histone deacetylase 2)

Compound: VALPROIC ACID
